# PD230506

Organism: Homo sapiens
Source: Probes & Drugs

Targets (4):
- MAPT (microtubule associated protein tau): biochemical pActivity 4.8
- POLB (DNA polymerase beta): biochemical pActivity 4.75
- TDP1 (tyrosyl-DNA phosphodiesterase 1): biochemical pActivity 5.65
- TGR: biochemical pActivity 4.9
